Gene list: Quazepam
Species: Homo sapiens
Database: Harmonizome dataset HMDB Metabolites of Enzymes
Link: http://www.hmdb.ca/metabolites/HMDB15528
Set type: metabolite
Association: protein-metabolite associations by manual literature curation
Measurement: association by literature curation

Genes (18):
- CYP2C19 (cytochrome P450 family 2 subfamily C member 19)
- CYP2C9 (cytochrome P450 family 2 subfamily C member 9)
- CYP3A4 (cytochrome P450 family 3 subfamily A member 4)
- GABRA1 (gamma-aminobutyric acid type A receptor subunit alpha1)
- GABRA2 (gamma-aminobutyric acid type A receptor subunit alpha2)
- GABRA3 (gamma-aminobutyric acid type A receptor subunit alpha3)
- GABRA5 (gamma-aminobutyric acid type A receptor subunit alpha5)
- GABRB1 (gamma-aminobutyric acid type A receptor subunit beta1)
- GABRB3 (gamma-aminobutyric acid type A receptor subunit beta3)
- GABRD (gamma-aminobutyric acid type A receptor subunit delta)
- GABRE (gamma-aminobutyric acid type A receptor subunit epsilon)
- GABRG1 (gamma-aminobutyric acid type A receptor subunit gamma1)
- GABRG2 (gamma-aminobutyric acid type A receptor subunit gamma2)
- GABRG3 (gamma-aminobutyric acid type A receptor subunit gamma3)
- GABRP (gamma-aminobutyric acid type A receptor subunit pi)
- GABRR1 (gamma-aminobutyric acid type A receptor subunit rho1)
- GABRR2 (gamma-aminobutyric acid type A receptor subunit rho2)
- GABRR3 (gamma-aminobutyric acid type A receptor subunit rho3)
